# TP53 (tumor protein p53) (part 4 of 5)

Organism: Homo sapiens
Source: TFLink, small- and large-scale evidence

Targets, continued:
PGAM2, PGAM5, PGAP1, PGAP2, PGAP3, PGAP4, PGAP6, PGBD1, PGBD2, PGBD3, PGBD4, PGBD5, PGC, PGCKA1, PGD, PGF, PGGHG, PGGT1B, PGK1, PGLS, PGLYRP2, PGM1, PGM2, PGM2L1, PGM3,
PGM5, PGP, PGPEP1, PGR, PGRMC1, PGRMC2, PGS1, PHACTR1, PHACTR2, PHACTR3, PHACTR4, PHAF1, PHAX, PHB1, PHB2, PHC1, PHC2, PHC3, PHETA1, PHETA2, PHEX, PHF1, PHF10, PHF11, PHF12,
PHF13, PHF14, PHF19, PHF2, PHF20, PHF20L1, PHF21A, PHF21B, PHF23, PHF24, PHF3, PHF5A, PHF6, PHF7, PHF8, PHGDH, PHIP, PHKA1, PHKA2, PHKB, PHKG1, PHKG2, PHLDA1, PHLDA2, PHLDA3,
PHLDB1, PHLDB2, PHLDB3, PHLPP1, PHLPP2, PHOSPHO1, PHOSPHO2, PHOX2A, PHOX2B, PHPT1, PHRF1, PHTF1, PHTF2, PHYH, PHYHD1, PHYHIP, PHYKPL, PI15, PI16, PI3, PI4K2A, PI4K2B, PI4KA, PI4KB, PIANP,
PIAS1, PIAS2, PIAS3, PIAS4, PIBF1, PICALM, PICK1, PID1, PIDD1, PIERCE1, PIERCE2, PIEZO1, PIEZO2, PIF1, PIGA, PIGB, PIGBOS1, PIGC, PIGF, PIGG, PIGH, PIGK, PIGL, PIGM, PIGN,
PIGO, PIGP, PIGQ, PIGR, PIGS, PIGT, PIGU, PIGV, PIGW, PIGX, PIGY, PIGZ, PIH1D1, PIH1D2, PIK3AP1, PIK3C2A, PIK3C2B, PIK3C2G, PIK3C3, PIK3CA, PIK3CB, PIK3CD, PIK3CG, PIK3IP1, PIK3R1,
PIK3R2, PIK3R3, PIK3R4, PIK3R5, PIKFYVE, PILRA, PILRB, PIM1, PIM2, PIM3, PIMREG, PIN1, PIN4, PINK1, PINLYP, PINX1, PIP4K2A, PIP4K2B, PIP4K2C, PIP4P1, PIP4P2, PIP5K1A, PIP5K1B, PIP5K1C, PIP5KL1,
PIPOX, PIR, PISD, PITHD1, PITPNA, PITPNB, PITPNC1, PITPNM1, PITPNM2, PITPNM3, PITRM1, PITX1, PITX2, PITX3, PIWIL2, PIWIL4, PJA1, PJA2, PJVK, PKD1, PKD1L1, PKD1L2, PKD2, PKD2L1, PKD2L2,
PKDCC, PKHD1, PKHD1L1, PKIA, PKIB, PKIG, PKM, PKMYT1, PKN1, PKN2, PKN3, PKNOX1, PKNOX2, PKP1, PKP2, PKP3, PKP4, PLA2G12A, PLA2G15, PLA2G1B, PLA2G2D, PLA2G2E, PLA2G2F, PLA2G3, PLA2G4B,
PLA2G4C, PLA2G4D, PLA2G4E, PLA2G4F, PLA2G5, PLA2G6, PLA2G7, PLA2R1, PLAA, PLAAT1, PLAAT2, PLAAT3, PLAAT4, PLAAT5, PLAC1, PLAC8, PLAC9, PLAG1, PLAGL1, PLAGL2, PLAT, PLAU, PLAUR, PLB1, PLBD1,
PLBD2, PLCB1, PLCB2, PLCB3, PLCB4, PLCD1, PLCD3, PLCD4, PLCE1, PLCG1, PLCG2, PLCH1, PLCH2, PLCL1, PLCL2, PLCXD1, PLCXD2, PLD1, PLD2, PLD3, PLD4, PLD5, PLD6, PLEC, PLEK,
PLEK2, PLEKHA1, PLEKHA2, PLEKHA3, PLEKHA4, PLEKHA5, PLEKHA6, PLEKHA7, PLEKHA8, PLEKHB1, PLEKHB2, PLEKHD1, PLEKHF1, PLEKHF2, PLEKHG1, PLEKHG2, PLEKHG3, PLEKHG4, PLEKHG4B, PLEKHG5, PLEKHG6, PLEKHG7, PLEKHH1, PLEKHH2, PLEKHH3,
PLEKHJ1, PLEKHM1, PLEKHM2, PLEKHM3, PLEKHN1, PLEKHO1, PLEKHO2, PLEKHS1, PLGRKT, PLIN1, PLIN2, PLIN3, PLIN4, PLIN5, PLK1, PLK2, PLK3, PLK4, PLLP, PLOD1, PLOD2, PLOD3, PLP1, PLP2, PLPBP,
PLPP1, PLPP3, PLPP4, PLPP5, PLPP6, PLPP7, PLPPR1, PLPPR2, PLPPR3, PLPPR4, PLPPR5, PLRG1, PLS1, PLS3, PLSCR1, PLSCR2, PLSCR3, PLSCR4, PLSCR5, PLTP, PLVAP, PLXDC1, PLXNA1, PLXNA2, PLXNA3,
PLXNA4, PLXNB1, PLXNB2, PLXNB3, PLXNC1, PLXND1, PM20D2, PMAIP1, PMEL, PMEPA1, PMF1, PMFBP1, PML, PMM1, PMM2, PMP22, PMPCA, PMPCB, PMS1, PMS2, PMVK, PNCK, PNISR, PNKD, PNKP,
PNLIPRP3, PNMA1, PNMA2, PNMA8A, PNMA8C, PNMT, PNN, PNO1, PNP, PNPLA1, PNPLA2, PNPLA3, PNPLA4, PNPLA5, PNPLA6, PNPLA7, PNPLA8, PNPO, PNPT1, PNRC1, PNRC2, POC1A, POC1B, POC1B-GALNT4, POC5,
PODN, PODNL1, PODXL, PODXL2, POF1B, POFUT1, POFUT2, POFUT3, POFUT4, POGK, POGLUT1, POGLUT2, POGLUT3, POGZ, POLA1, POLA2, POLB, POLD1, POLD2, POLD3, POLD4, POLDIP2, POLDIP3, POLE, POLE2,
POLE3, POLE4, POLG, POLG2, POLH, POLI, POLK, POLL, POLM, POLN, POLQ, POLR1A, POLR1B, POLR1C, POLR1D, POLR1E, POLR1F, POLR1G, POLR1H, POLR2A, POLR2B, POLR2C, POLR2D, POLR2E, POLR2F,
POLR2G, POLR2H, POLR2I, POLR2J, POLR2J2, POLR2J3, POLR2K, POLR2L, POLR2M, POLR3A, POLR3B, POLR3C, POLR3D, POLR3E, POLR3F, POLR3G, POLR3GL, POLR3H, POLR3K, POLRMT, POM121, POM121C, POM121L2, POMC, POMGNT1,
POMGNT2, POMK, POMP, POMT1, POMT2, POMZP3, PON1, PON2, PON3, POP1, POP4, POP5, POP7, POPDC1, POPDC2, POPDC3, POR, PORCN, POSTN, POT1, POTEC, POTEF, POTEH, POU2AF1, POU2AF3,
POU2F1, POU2F2, POU2F3, POU3F1, POU3F2, POU3F3, POU4F1, POU4F2, POU5F1, POU5F1B, POU6F1, POU6F2, PP2D1, PPA1, PPA2, PPAN, PPARA, PPARD, PPARG, PPARGC1A, PPARGC1B, PPAT, PPCDC, PPCS, PPDPF,
PPDPFL, PPEF1, PPEF2, PPFIA1, PPFIA2, PPFIA3, PPFIA4, PPFIBP1, PPFIBP2, PPHLN1, PPIA, PPIB, PPIC, PPID, PPIE, PPIF, PPIG, PPIH, PPIL1, PPIL2, PPIL3, PPIL4, PPIL6, PPIP5K2, PPL,
PPM1A, PPM1B, PPM1D, PPM1E, PPM1F, PPM1G, PPM1H, PPM1J, PPM1K, PPM1L, PPM1M, PPM1N, PPME1, PPOX, PPP1CA, PPP1CB, PPP1CC, PPP1R10, PPP1R11, PPP1R12A, PPP1R12B, PPP1R12C, PPP1R13B, PPP1R13L, PPP1R14A,
PPP1R14B, PPP1R14C, PPP1R15A, PPP1R15B, PPP1R16A, PPP1R16B, PPP1R17, PPP1R18, PPP1R1B, PPP1R1C, PPP1R2, PPP1R21, PPP1R26, PPP1R27, PPP1R2C, PPP1R35, PPP1R36, PPP1R37, PPP1R3B, PPP1R3C, PPP1R3D, PPP1R3E, PPP1R3F, PPP1R3G, PPP1R42,
PPP1R7, PPP1R8, PPP1R9A, PPP1R9B, PPP2CA, PPP2CB, PPP2R1A, PPP2R1B, PPP2R2A, PPP2R2B, PPP2R2C, PPP2R2D, PPP2R3A, PPP2R3B, PPP2R3C, PPP2R5A, PPP2R5B, PPP2R5C, PPP2R5D, PPP2R5E, PPP3CA, PPP3CB, PPP3CC, PPP3R1, PPP4C,
PPP4R1, PPP4R2, PPP4R3A, PPP4R3B, PPP4R3C, PPP4R4, PPP5C, PPP5D1P, PPP6C, PPP6R1, PPP6R2, PPP6R3, PPRC1, PPT1, PPT2, PPTC7, PPWD1, PPY, PQBP1, PRAC1, PRAC2, PRADC1, PRAF2, PRAG1, PRAME,
PRAMEF12, PRAP1, PRB3, PRC1, PRCC, PRCD, PRCP, PRDM1, PRDM10, PRDM11, PRDM12, PRDM14, PRDM15, PRDM16, PRDM2, PRDM4, PRDM5, PRDM6, PRDM8, PRDX1, PRDX2, PRDX3, PRDX4, PRDX5, PRDX6,
PREB, PRELID1, PRELID2, PRELID3A, PRELID3B, PREP, PREPL, PREX1, PREX2, PRF1, PRG2, PRG3, PRG4, PRH1, PRICKLE1, PRICKLE2, PRICKLE3, PRICKLE4, PRIM1, PRIM2, PRIMPOL, PRKAA1, PRKAA2, PRKAB1, PRKAB2,
PRKACA, PRKACB, PRKACG, PRKAG1, PRKAG2, PRKAG3, PRKAR1A, PRKAR1B, PRKAR2A, PRKAR2B, PRKCA, PRKCB, PRKCD, PRKCE, PRKCG, PRKCH, PRKCI, PRKCQ, PRKCSH, PRKCZ, PRKD1, PRKD2, PRKD3, PRKDC, PRKG1,
PRKG2, PRKN, PRKRA, PRKRIP1, PRKX, PRLHR, PRLR, PRM1, PRMT1, PRMT2, PRMT2IP, PRMT3, PRMT5, PRMT6, PRMT7, PRMT9, PRND, PRNP, PRNT, PROB1, PROC, PROCA1, PROCR, PRODH, PRODH2,
PROK1, PROK2, PROKR1, PROM1, PROM2, PROP1, PRORP, PROS1, PROSER1, PROSER2, PROSER3, PROX1, PROX2, PRP4K, PRPF18, PRPF19, PRPF3, PRPF31, PRPF38A, PRPF38B, PRPF39, PRPF4, PRPF40A, PRPF40B, PRPF6,
PRPF8, PRPH, PRPS1, PRPS2, PRPSAP1, PRPSAP2, PRR11, PRR12, PRR13, PRR14, PRR14L, PRR15, PRR15L, PRR16, PRR18, PRR19, PRR22, PRR23E, PRR27, PRR29, PRR3, PRR30, PRR32, PRR34, PRR36,
PRR4, PRR5, PRR5-ARHGAP8, PRR5L, PRR7, PRR9, PRRC1, PRRC2A, PRRC2B, PRRC2C, PRRG1, PRRG2, PRRG4, PRRT1, PRRT1B, PRRT2, PRRT3, PRRT4, PRRX1, PRRX2, PRSS12, PRSS16, PRSS22, PRSS23, PRSS27,
PRSS3, PRSS33, PRSS35, PRSS36, PRSS45P, PRSS48, PRSS50, PRSS51, PRSS55, PRSS56, PRSS57, PRSS8, PRTFDC1, PRTG, PRTN3, PRUNE1, PRUNE2, PRXL2A, PRXL2B, PRXL2C, PSAP, PSAPL1, PSAT1, PSCA, PSD,
PSD2, PSD3, PSD4, PSEN1, PSEN2, PSENEN, PSG1, PSG11, PSG2, PSG3, PSG4, PSG5, PSG6, PSG8, PSIP1, PSKH1, PSKH2, PSMA1, PSMA2, PSMA3, PSMA4, PSMA5, PSMA6, PSMA7, PSMA8,
PSMB1, PSMB10, PSMB11, PSMB2, PSMB3, PSMB4, PSMB5, PSMB6, PSMB7, PSMB8, PSMB9, PSMC1, PSMC2, PSMC3, PSMC3IP, PSMC4, PSMC5, PSMC6, PSMD1, PSMD10, PSMD11, PSMD12, PSMD13, PSMD14, PSMD2,
PSMD3, PSMD4, PSMD5, PSMD6, PSMD7, PSMD8, PSMD9, PSME1, PSME2, PSME3, PSME3IP1, PSME4, PSMF1, PSMG1, PSMG2, PSMG3, PSMG4, PSORS1C1, PSORS1C2, PSPC1, PSPH, PSRC1, PSTK, PSTPIP1, PSTPIP2,
PTAFR, PTAR1, PTBP1, PTBP2, PTBP3, PTCD1, PTCD2, PTCD3, PTCH1, PTCH2, PTCHD3, PTDSS1, PTDSS2, PTEN, PTER, PTGDR, PTGDS, PTGER1, PTGER2, PTGER3, PTGER4, PTGES, PTGES2, PTGES3, PTGES3L,
PTGFR, PTGFRN, PTGIR, PTGR1, PTGR2, PTGR3, PTGS1, PTGS2, PTH1R, PTH2, PTHLH, PTK2, PTK2B, PTK6, PTK7, PTMA, PTMS, PTOV1, PTP4A1, PTP4A2, PTPA, PTPDC1, PTPMT1, PTPN1, PTPN11,
PTPN12, PTPN13, PTPN14, PTPN18, PTPN2, PTPN20, PTPN21, PTPN22, PTPN23, PTPN3, PTPN4, PTPN6, PTPN7, PTPN9, PTPRA, PTPRB, PTPRC, PTPRCAP, PTPRD, PTPRE, PTPRF, PTPRG, PTPRH, PTPRJ, PTPRK,
PTPRM, PTPRN, PTPRN2, PTPRO, PTPRR, PTPRS, PTPRT, PTPRU, PTPRZ1, PTRH1, PTRH2, PTRHD1, PTS, PTTG1, PTTG1IP, PTX3, PTX4, PUDP, PUF60, PUM1, PUM2, PUM3, PURA, PURB, PURG,
PUS1, PUS10, PUS3, PUS7, PUS7L, PUSL1, PVALB, PVALEF, PVR, PVRIG, PWP1, PWWP2A, PWWP2B, PWWP3A, PWWP3B, PXDC1, PXDN, PXDNL, PXK, PXMP2, PXMP4, PXN, PXT1, PXYLP1, PYCARD,
PYCR1, PYCR2, PYCR3, PYGB, PYGL, PYGM, PYGO2, PYHIN1, PYM1, PYROXD1, PYROXD2, PYURF, PYY, QARS1, QDPR, QKI, QNG1, QPCT, QPCTL, QPRT, QRFP, QRFPR, QRICH1, QRICH2, QRSL1,
QSER1, QSOX1, QSOX2, QTGAL, QTMAN, QTRT1, QTRT2, R3HCC1, R3HCC1L, R3HDM1, R3HDM2, R3HDM4, RAB10, RAB11A, RAB11B, RAB11FIP1, RAB11FIP2, RAB11FIP3, RAB11FIP4, RAB11FIP5, RAB12, RAB13, RAB14, RAB15, RAB17,
RAB18, RAB19, RAB1A, RAB1B, RAB20, RAB21, RAB22A, RAB23, RAB24, RAB25, RAB26, RAB27A, RAB27B, RAB28, RAB29, RAB2A, RAB2B, RAB30, RAB31, RAB32, RAB33A, RAB33B, RAB34, RAB35, RAB36,
RAB37, RAB38, RAB39A, RAB39B, RAB3A, RAB3B, RAB3C, RAB3D, RAB3GAP1, RAB3GAP2, RAB3IL1, RAB3IP, RAB40A, RAB40B, RAB40C, RAB41, RAB42, RAB43, RAB4B, RAB5A, RAB5B, RAB5C, RAB5IF, RAB6A, RAB6B,
RAB6D, RAB7A, RAB7B, RAB8A, RAB8B, RAB9A, RAB9B, RABAC1, RABEP1, RABEP2, RABEPK, RABGAP1, RABGAP1L, RABGEF1, RABGGTA, RABGGTB, RABIF, RABL2A, RABL2B, RABL3, RABL6, RAC1, RAC2, RAC3, RACGAP1,
RACK1, RAD1, RAD17, RAD18, RAD21, RAD21L1, RAD23A, RAD23B, RAD50, RAD51, RAD51AP1, RAD51AP2, RAD51B, RAD51C, RAD51D, RAD52, RAD54B, RAD54L, RAD54L2, RAD9A, RAD9B, RADIL, RADX, RAE1, RAET1E,
RAET1G, RAET1L, RAF1, RAG1, RAG2, RAI1, RAI14, RALA, RALB, RALBP1, RALGAPA1, RALGAPA2, RALGAPB, RALGDS, RALGPS1, RALGPS2, RALY, RALYL, RAMAC, RAMP1, RAN, RANBP1, RANBP10, RANBP17, RANBP2,
RANBP3, RANBP3L, RANBP6, RANBP9, RANGAP1, RANGRF, RAP1A, RAP1B, RAP1GAP, RAP1GAP2, RAP1GDS1, RAP2A, RAP2B, RAP2C, RAPGEF1, RAPGEF2, RAPGEF3, RAPGEF4, RAPGEF5, RAPGEF6, RAPGEFL1, RAPH1, RARA, RARB, RARG,
RARRES1, RARS1, RARS2, RASA1, RASA2, RASA3, RASA4, RASA4B, RASAL1, RASAL2, RASAL3, RASD1, RASD2, RASEF, RASGEF1A, RASGEF1B, RASGEF1C, RASGRF1, RASGRF2, RASGRP1, RASGRP2, RASGRP3, RASGRP4, RASIP1, RASL10A,
RASL10B, RASL11A, RASL11B, RASL12, RASSF1, RASSF10, RASSF2, RASSF3, RASSF4, RASSF5, RASSF6, RASSF7, RASSF8, RASSF9, RAVER1, RAVER2, RAX2, RB1, RB1CC1, RBAK, RBAK-RBAKDN, RBBP4, RBBP5, RBBP6, RBBP7,
RBBP8, RBBP8NL, RBBP9, RBCK1, RBFA, RBFOX1, RBFOX2, RBFOX3, RBIS, RBKS, RBL1, RBL2, RBM10, RBM11, RBM12, RBM12B, RBM14, RBM15, RBM15B, RBM17, RBM18, RBM19, RBM20, RBM22, RBM23,
RBM24, RBM25, RBM26, RBM27, RBM28, RBM3, RBM33, RBM34, RBM38, RBM39, RBM4, RBM41, RBM42, RBM43, RBM44, RBM45, RBM47, RBM48, RBM4B, RBM5, RBM6, RBM7, RBM8A, RBMS1, RBMS2,
RBMS3, RBMX, RBMX2, RBMXL1, RBMXL3, RBP1, RBP2, RBP5, RBPJ, RBPJL, RBPMS, RBPMS2, RBSN, RBX1, RC3H1, RC3H2, RCAN1, RCAN2, RCAN3, RCBTB1, RCBTB2, RCC1, RCC1L, RCC2, RCCD1,
RCE1, RCHY1, RCL1, RCN1, RCN2, RCN3, RCOR1, RCOR2, RCOR3, RCSD1, RCVRN, RD3, RDH10, RDH11, RDH13, RDH14, RDH16, RDH5, RDH8, RDM1, RDX, REC8, RECK, RECQL, RECQL4,
RECQL5, REEP1, REEP2, REEP3, REEP4, REEP5, REEP6, REG4, REL, RELA, RELB, RELCH, RELL1, RELL2, RELN, RELT, REM1, REM2, REN, RENBP, REPIN1, REPS1, REPS2, RER1, RERE,
RERG, RERGL, RESF1, REST, RET, RETREG1, RETREG2, RETREG3, RETSAT, REV1, REV3L, REX1BD, REXO1, REXO2, REXO4, REXO5, RFC1, RFC2, RFC3, RFC4, RFC5, RFESD, RFFL, RFK, RFLNA,
RFLNB, RFNG, RFPL2, RFPL3, RFT1, RFTN1, RFWD3, RFX1, RFX2, RFX3, RFX4, RFX5, RFX6, RFX7, RFX8, RFXANK, RFXAP, RGCC, RGL1, RGL2, RGL3, RGL4, RGMA, RGMB, RGP1,
RGPD8, RGR, RGS1, RGS10, RGS11, RGS12, RGS13, RGS14, RGS16, RGS18, RGS19, RGS2, RGS20, RGS22, RGS3, RGS4, RGS5, RGS6, RGS7, RGS7BP, RGS8, RGS9, RGS9BP, RGSL1, RHBDD1,
RHBDD2, RHBDD3, RHBDF1, RHBDF2, RHBDL1, RHBDL2, RHBDL3, RHBG, RHCE, RHCG, RHEB, RHEBL1, RHEX, RHNO1, RHOA, RHOB, RHOBTB1, RHOBTB2, RHOBTB3, RHOC, RHOD, RHOF, RHOG, RHOH, RHOJ,
RHOQ, RHOT1, RHOT2, RHOU, RHOV, RHPN1, RHPN2, RIBC1, RIBC2, RIC1, RIC3, RIC8A, RIC8B, RICTOR, RIDA, RIF1, RIGI, RIIAD1, RILP, RILPL1, RILPL2, RIMKLA, RIMKLB, RIMOC1, RIMS1,
RIMS2, RIMS3, RIMS4, RIN1, RIN2, RIN3, RING1, RINL, RINT1, RIOK1, RIOK2, RIOK3, RIOX1, RIOX2, RIPK1, RIPK2, RIPK3, RIPK4, RIPOR1, RIPOR2, RIPOR3, RIT1, RITA1, RLBP1, RLF,
RLIG1, RLIM, RLN1, RLN2, RMC1, RMDN1, RMDN2, RMDN3, RMI1, RMI2, RMND1, RMND5A, RMND5B, RMP64, RNASE1, RNASE11, RNASE12, RNASE3, RNASE4, RNASE7, RNASE9, RNASEH1, RNASEH2A, RNASEH2B, RNASEH2C,
RNASEK, RNASEK-C17orf49, RNASEL, RNASET2, RND1, RND2, RND3, RNF10, RNF103, RNF11, RNF111, RNF112, RNF113A, RNF114, RNF115, RNF121, RNF122, RNF123, RNF125, RNF126, RNF128, RNF13, RNF130, RNF135, RNF138,
RNF139, RNF14, RNF141, RNF144A, RNF144B, RNF145, RNF146, RNF149, RNF150, RNF151, RNF152, RNF157, RNF166, RNF167, RNF168, RNF169, RNF17, RNF170, RNF181, RNF182, RNF185, RNF187, RNF19A, RNF19B, RNF2,
RNF20, RNF207, RNF208, RNF212, RNF212B, RNF213, RNF214, RNF215, RNF216, RNF217, RNF220, RNF223, RNF224, RNF225, RNF227, RNF24, RNF25, RNF26, RNF31, RNF32, RNF34, RNF38, RNF39, RNF4, RNF40,
RNF41, RNF43, RNF44, RNF5, RNF6, RNF7, RNF8, RNFT1, RNFT2, RNGTT, RNH1, RNLS, RNMT, RNPC3, RNPEP, RNPEPL1, RNPS1, RO60, ROBO1, ROBO2, ROBO3, ROBO4, ROCK1, ROCK2, ROGDI,
ROM1, ROMO1, ROPN1, ROPN1L, ROR1, ROR2, RORA, RORC, RP1, RP1L1, RP2, RP9, RPA1, RPA2, RPA3, RPAIN, RPAP1, RPAP2, RPAP3, RPE, RPEL1, RPF1, RPF2, RPGR, RPGRIP1,
RPGRIP1L, RPH3A, RPH3AL, RPIA, RPL10, RPL10A, RPL10L, RPL11, RPL12, RPL13, RPL13A, RPL14, RPL15, RPL17, RPL17-C18orf32, RPL18, RPL18A, RPL19, RPL21, RPL22, RPL22L1, RPL23, RPL23A, RPL24, RPL26,
RPL26L1, RPL27, RPL27A, RPL28, RPL29, RPL3, RPL30, RPL31, RPL32, RPL34, RPL35, RPL35A, RPL36, RPL36A, RPL36A-HNRNPH2, RPL36AL, RPL37, RPL37A, RPL38, RPL39, RPL39L, RPL3L, RPL4, RPL41, RPL5,
RPL6, RPL7, RPL7A, RPL7L1, RPL8, RPL9, RPLP0, RPLP1, RPLP2, RPN1, RPN2, RPP14, RPP21, RPP25, RPP25L, RPP30, RPP38, RPP40, RPRD1A, RPRD1B, RPRD2, RPRM, RPS10, RPS10-NUDT3, RPS11,
RPS12, RPS13, RPS14, RPS15, RPS15A, RPS16, RPS17, RPS18, RPS19, RPS19BP1, RPS2, RPS20, RPS21, RPS23, RPS24, RPS25, RPS26, RPS27, RPS27A, RPS27L, RPS28, RPS29, RPS3, RPS3A, RPS4X,
RPS4Y1, RPS5, RPS6, RPS6KA1, RPS6KA2, RPS6KA3, RPS6KA4, RPS6KA5, RPS6KA6, RPS6KB1, RPS6KB2, RPS6KC1, RPS6KL1, RPS7, RPS8, RPS9, RPSA, RPTN, RPTOR, RPUSD1, RPUSD2, RPUSD3, RPUSD4, RRAD, RRAGA,
RRAGB, RRAGC, RRAGD, RRAS, RRAS2, RRBP1, RREB1, RRH, RRM1, RRM2, RRM2B, RRN3, RRP1, RRP12, RRP15, RRP1B, RRP36, RRP7A, RRP8, RRP9, RRS1, RS1, RSAD1, RSAD2, RSBN1,
RSBN1L, RSF1, RSKR, RSL1D1, RSL24D1, RSPH1, RSPH14, RSPH3, RSPH4A, RSPH6A, RSPO1, RSPO2, RSPO3, RSPRY1, RSRC1, RSRC2, RSRP1, RSU1, RTBDN, RTCA, RTCB, RTEL1, RTEL1-TNFRSF6B, RTF1, RTF2,
RTKN, RTKN2, RTL10, RTL5, RTL6, RTL8A, RTL8B, RTL8C, RTL9, RTN1, RTN2, RTN3, RTN4, RTN4IP1, RTN4R, RTN4RL1, RTN4RL2, RTP1, RTP3, RTP5, RTRAF, RTTN, RUBCN, RUBCNL, RUFY1,
RUFY2, RUFY3, RUFY4, RUMY1, RUMY2, RUMY4, RUNDC1, RUNDC3A, RUNDC3B, RUNX1, RUNX1T1, RUNX2, RUNX3, RUSC1, RUSC2, RUSF1, RUVBL1, RUVBL2, RWDD1, RWDD2A, RWDD2B, RWDD3, RWDD4, RXFP1, RXFP4,
RXRA, RXRB, RXYLT1, RYBP, RYK, RYR1, RYR2, RYR3, S100A1, S100A10, S100A11, S100A12, S100A13, S100A14, S100A16, S100A2, S100A3, S100A4, S100A5, S100A6, S100A8, S100A9, S100B, S100P, S100PBP,
S1PR1, S1PR2, S1PR3, S1PR4, S1PR5, SAA1, SAA2, SAA2-SAA4, SAA4, SAAL1, SAC3D1, SACK1A, SACK1B, SACK1D, SACK1E, SACK1F, SACK1G, SACK1H, SACM1L, SACS, SAE1, SAFB, SAFB2, SAG, SALL1,
SALL2, SALL3, SALL4, SAMD10, SAMD11, SAMD12, SAMD13, SAMD14, SAMD15, SAMD3, SAMD4A, SAMD4B, SAMD5, SAMD7, SAMD8, SAMD9, SAMD9L, SAMHD1, SAMM50, SAMSN1, SAMTOR, SANBR, SAP130, SAP18, SAP25,
SAP30, SAP30BP, SAP30L, SAPCD1, SAPCD2, SAR1A, SAR1B, SARAF, SARDH, SARM1, SARNP, SARS1, SARS2, SART1, SART3, SASH1, SASH3, SASS6, SAT1, SAT2, SATB1, SATB2, SATL1, SAV1, SAXO1,
SAXO2, SAXO4, SAXO5, SAXO6, SAYSD1, SBDS, SBF1, SBF2, SBK1, SBNO1, SBNO2, SBSN, SBSPON, SC5D, SCAF1, SCAF11, SCAF4, SCAF8, SCAI, SCAMP1, SCAMP2, SCAMP3, SCAMP4, SCAMP5, SCAND1,
SCAND3, SCAP, SCAPER, SCARA5, SCARB1, SCARB2, SCARF1, SCARF2, SCCPDH, SCD, SCD5, SCFD1, SCFD2, SCG2, SCG3, SCG5, SCGB1A1, SCGB1C1, SCGB1C2, SCGB1D1, SCGB1D2, SCGB1D4, SCGB2A1, SCGB2B2, SCGB3A1,
SCGB3A2, SCGN, SCHIP1, SCIMP, SCIN, SCLT1, SCLY, SCMH1, SCML1, SCML2, SCML4, SCN10A, SCN11A, SCN1A, SCN1B, SCN2A, SCN3A, SCN3B, SCN4A, SCN4B, SCN5A, SCN7A, SCN8A, SCN9A, SCNM1,
SCNN1A, SCNN1D, SCNN1G, SCO1, SCO2, SCOC, SCP2, SCPEP1, SCRIB, SCRN1, SCRN2, SCRN3, SCRT2, SCTR, SCUBE1, SCUBE2, SCUBE3, SCX, SCYGR1, SCYGR10, SCYL1, SCYL2, SCYL3, SDAD1, SDC1,
SDC2, SDC3, SDC4, SDCBP, SDCBP2, SDCCAG8, SDE2, SDF2, SDF2L1, SDF4, SDHA, SDHAF1, SDHAF2, SDHAF3, SDHAF4, SDHB, SDHC, SDHD, SDK1, SDK2, SDR16C5, SDR39U1, SDR42E1, SDR9C7, SDSL,
SEBOX, SEC11A, SEC11C, SEC13, SEC14L1, SEC14L2, SEC14L3, SEC14L4, SEC14L5, SEC14L6, SEC16A, SEC16B, SEC22A, SEC22B, SEC22C, SEC23A, SEC23B, SEC23IP, SEC24A, SEC24B, SEC24C, SEC24D, SEC31A, SEC31B, SEC61A1,
SEC61A2, SEC61B, SEC61G, SEC62, SEC63, SECISBP2, SECISBP2L, SECTM1, SEH1L, SEL1L, SEL1L2, SEL1L3, SELENBP1, SELENOF, SELENOH, SELENOI, SELENOK, SELENOM, SELENON, SELENOO, SELENOP, SELENOS, SELENOT, SELENOV, SELENOW,
SELL, SELP, SELPLG, SEM1, SEMA3A, SEMA3B, SEMA3C, SEMA3D, SEMA3E, SEMA3F, SEMA3G, SEMA4A, SEMA4B, SEMA4C, SEMA4D, SEMA4F, SEMA4G, SEMA5A, SEMA5B, SEMA6A, SEMA6B, SEMA6C, SEMA6D, SEMA7A, SEMG2,
SENP1, SENP2, SENP3, SENP3-EIF4A1, SENP5, SENP6, SENP7, SENP8, SEPHS1, SEPSECS, SEPTIN1, SEPTIN10, SEPTIN11, SEPTIN12, SEPTIN2, SEPTIN3, SEPTIN4, SEPTIN5, SEPTIN7, SEPTIN8, SEPTIN9, SERAC1, SERBP1, SERF2, SERGEF,
SERHL2, SERINC1, SERINC2, SERINC3, SERINC4, SERINC5, SERP1, SERP2, SERPINA1, SERPINA11, SERPINA12, SERPINA3, SERPINA5, SERPINA6, SERPINA9, SERPINB1, SERPINB10, SERPINB11, SERPINB13, SERPINB2, SERPINB5, SERPINB6, SERPINB7, SERPINB8, SERPINB9,
SERPINC1, SERPIND1, SERPINE1, SERPINE2, SERPINF1, SERPING1, SERPINH1, SERPINI1, SERTAD1, SERTAD2, SERTAD3, SERTM1, SERTM2, SESN1, SESN2, SESN3, SESTD1, SET, SETBP1, SETD1A, SETD1B, SETD2, SETD3, SETD4, SETD5,
SETD6, SETD7, SETD9, SETDB1, SETDB2, SETMAR, SETX, SEZ6, SEZ6L, SEZ6L2, SF1, SF3A1, SF3A2, SF3A3, SF3B1, SF3B2, SF3B3, SF3B4, SF3B5, SF3B6, SFI1, SFMBT1, SFMBT2, SFN, SFPQ,
SFR1, SFRP1, SFRP2, SFRP4, SFSWAP, SFT2D1, SFT2D2, SFT2D3, SFTA2, SFTA3, SFTPB, SFTPC, SFTPD, SFXN1, SFXN2, SFXN3, SFXN4, SFXN5, SGCA, SGCB, SGCD, SGCE, SGCZ, SGF29, SGIP1,
SGK1, SGK2, SGK3, SGMS1, SGMS2, SGO1, SGO2, SGPL1, SGPP1, SGPP2, SGSH, SGSM1, SGSM2, SGSM3, SGTA, SGTB, SH2B1, SH2B2, SH2B3, SH2D1A, SH2D1B, SH2D2A, SH2D3A, SH2D3C, SH2D4A,
SH2D4B, SH2D5, SH2D6, SH2D7, SH3BGR, SH3BGRL2, SH3BGRL3, SH3BP1, SH3BP2, SH3BP4, SH3BP5, SH3BP5L, SH3D19, SH3GL1, SH3GL2, SH3GL3, SH3GLB1, SH3GLB2, SH3KBP1, SH3PXD2A, SH3PXD2B, SH3RF1, SH3RF2, SH3RF3, SH3TC1,
SH3TC2, SH3YL1, SHANK1, SHANK2, SHARPIN, SHB, SHBG, SHC1, SHC2, SHC3, SHC4, SHCBP1, SHCBP1L, SHD, SHE, SHF, SHFL, SHH, SHISA2, SHISA3, SHISA4, SHISA5, SHISA6, SHISA7, SHISA8,
SHISA9, SHISAL2A, SHISAL2B, SHKBP1, SHLD1, SHLD2, SHLD3, SHMT1, SHMT2, SHOC1, SHOC2, SHOX2, SHPK, SHPRH, SHQ1, SHROOM1, SHROOM2, SHROOM3, SHROOM4, SHTN1, SIAE, SIAH1, SIAH2, SIAH3, SIDT1,
SIDT2, SIGIRR, SIGLEC10, SIGLEC12, SIGLEC14, SIGLEC15, SIGLEC5, SIGLEC6, SIGLEC9, SIGLECL1, SIGMAR1, SIK2, SIK3, SIKE1, SIL1, SIM1, SIM2, SIN3A, SIN3B, SINHCAF, SIPA1, SIPA1L1, SIPA1L3, SIRAL1, SIRAL2,
SIRPA, SIRPB1, SIRPB2, SIRPG, SIRT1, SIRT2, SIRT3, SIRT4, SIRT5, SIRT6, SIRT7, SIVA1, SIX1, SIX2, SIX3, SIX4, SIX5, SIX6, SKA1, SKA2, SKA3, SKAP1, SKAP2, SKI, SKIC2,
SKIC3, SKIC8, SKIDA1, SKIL, SKOR1, SKOR2, SKP1, SKP2, SLA, SLA2, SLAIN1, SLAIN2, SLAMF6, SLAMF7, SLAMF8, SLAMF9, SLBP, SLC10A3, SLC10A4, SLC10A5, SLC10A7, SLC11A1, SLC11A2, SLC12A1, SLC12A2,
SLC12A3, SLC12A4, SLC12A5, SLC12A6, SLC12A7, SLC12A8, SLC12A9, SLC13A3, SLC13A5, SLC14A1, SLC14A2, SLC15A2, SLC15A3, SLC15A4, SLC16A1, SLC16A10, SLC16A11, SLC16A13, SLC16A14, SLC16A2, SLC16A3, SLC16A4, SLC16A5, SLC16A6, SLC16A7,
SLC16A9, SLC17A3, SLC17A4, SLC17A5, SLC17A6, SLC17A7, SLC17A8, SLC17A9, SLC18A1, SLC18B1, SLC19A1, SLC19A2, SLC19A3, SLC1A1, SLC1A2, SLC1A3, SLC1A4, SLC1A5, SLC1A6, SLC1A7, SLC20A1, SLC20A2, SLC22A1, SLC22A11, SLC22A13,
SLC22A15, SLC22A16, SLC22A17, SLC22A2, SLC22A23, SLC22A4, SLC22A5, SLC22A7, SLC22A8, SLC23A1, SLC23A2, SLC24A1, SLC24A2, SLC24A4, SLC25A1, SLC25A10, SLC25A11, SLC25A12, SLC25A13, SLC25A14, SLC25A15, SLC25A16, SLC25A17, SLC25A18, SLC25A19,
SLC25A20, SLC25A21, SLC25A22, SLC25A23, SLC25A24, SLC25A25, SLC25A26, SLC25A27, SLC25A28, SLC25A29, SLC25A3, SLC25A30, SLC25A32, SLC25A33, SLC25A34, SLC25A35, SLC25A36, SLC25A37, SLC25A38, SLC25A39, SLC25A4, SLC25A40, SLC25A42, SLC25A43, SLC25A44,
SLC25A45, SLC25A46, SLC25A47, SLC25A48, SLC25A5, SLC25A51, SLC25A53, SLC25A6, SLC26A1, SLC26A10P, SLC26A11, SLC26A2, SLC26A3, SLC26A4, SLC26A5, SLC26A6, SLC26A7, SLC26A8, SLC26A9, SLC27A1, SLC27A2, SLC27A3, SLC27A4, SLC27A5, SLC27A6,
SLC28A3, SLC29A1, SLC29A2, SLC29A3, SLC2A1, SLC2A10, SLC2A11, SLC2A12, SLC2A13, SLC2A14, SLC2A2, SLC2A3, SLC2A4, SLC2A4RG, SLC2A5, SLC2A6, SLC2A8, SLC2A9, SLC30A1, SLC30A2, SLC30A3, SLC30A4, SLC30A5, SLC30A6, SLC30A7,
SLC30A9, SLC31A1, SLC31A2, SLC32A1, SLC33A1, SLC33A2, SLC34A1, SLC34A2, SLC34A3, SLC35A1, SLC35A2, SLC35A3, SLC35A4, SLC35A5, SLC35B1, SLC35B2, SLC35B3, SLC35B4, SLC35C1, SLC35D1, SLC35D2, SLC35D3, SLC35D4, SLC35E1, SLC35E2A,
SLC35E2B, SLC35E3, SLC35E4, SLC35F1, SLC35F2, SLC35F3, SLC35F4, SLC35F5, SLC35F6, SLC35G1, SLC35G2, SLC35G4, SLC35G6, SLC35H1, SLC36A1, SLC36A3, SLC36A4, SLC37A1, SLC37A2, SLC37A3, SLC38A1, SLC38A10, SLC38A11, SLC38A12, SLC38A2,
SLC38A3, SLC38A4, SLC38A5, SLC38A6, SLC38A7, SLC38A8, SLC38A9, SLC39A1, SLC39A10, SLC39A11, SLC39A13, SLC39A14, SLC39A3, SLC39A4, SLC39A6, SLC39A7, SLC39A8, SLC39A9, SLC3A1, SLC3A2, SLC40A1, SLC41A1, SLC41A2, SLC41A3, SLC43A1,
SLC43A2, SLC43A3, SLC44A1, SLC44A2, SLC44A3, SLC44A4, SLC44A5, SLC45A2, SLC45A3, SLC45A4, SLC46A1, SLC46A2, SLC46A3, SLC47A1, SLC47A2, SLC48A1, SLC49A3, SLC49A4, SLC4A1, SLC4A10, SLC4A11, SLC4A1AP, SLC4A2, SLC4A3, SLC4A4,
SLC4A5, SLC4A7, SLC4A8, SLC4A9, SLC50A1, SLC51A, SLC51B, SLC52A1, SLC52A2, SLC52A3, SLC5A1, SLC5A10, SLC5A11, SLC5A2, SLC5A3, SLC5A4, SLC5A5, SLC5A6, SLC5A9, SLC60A1, SLC60A2, SLC61A1, SLC66A1, SLC66A1LP, SLC66A2,
SLC66A3, SLC67A1, SLC67A1-AS, SLC67A2, SLC68A1, SLC6A11, SLC6A12, SLC6A13, SLC6A14, SLC6A15, SLC6A16, SLC6A17, SLC6A2, SLC6A20, SLC6A3, SLC6A4, SLC6A6, SLC6A8, SLC6A9, SLC71A1, SLC71A2, SLC71A3P, SLC75A1, SLC7A1, SLC7A10,
SLC7A11, SLC7A13, SLC7A2, SLC7A4, SLC7A5, SLC7A6, SLC7A6OS, SLC7A7, SLC7A8, SLC8A1, SLC8A2, SLC8A3, SLC8B1, SLC9A1, SLC9A2, SLC9A4, SLC9A5, SLC9A6, SLC9A7, SLC9A8, SLC9A9, SLC9B1, SLC9B2, SLC9C1, SLC9C2,
SLC9D1, SLCO1A2, SLCO1B3, SLCO1B7, SLCO1C1, SLCO2B1, SLCO3A1, SLCO4A1, SLCO4C1, SLCO5A1, SLF1, SLF2, SLFN11, SLFN12, SLFN12L, SLFN13, SLFN5, SLFNL1, SLIRP, SLIRP-OT1, SLIT1, SLIT2, SLIT3, SLITRK3, SLK,
SLMAP, SLPI, SLTM, SLU7, SLURP1, SLURP2, SLX4, SLX4IP, SLX9, SMAD1, SMAD2, SMAD3, SMAD4, SMAD5, SMAD6, SMAD7, SMAD9, SMAGP, SMAP1, SMAP2, SMARCA1, SMARCA2, SMARCA4, SMARCA5, SMARCAD1,
SMARCAL1, SMARCB1, SMARCC1, SMARCC2, SMARCD1, SMARCD2, SMARCD3, SMARCE1, SMC1A, SMC1B, SMC2, SMC3, SMC4, SMC5, SMC6, SMCHD1, SMCO1, SMCO2, SMCO4, SMCR8, SMDT1, SMG1, SMG5, SMG6, SMG7,
SMG8, SMG9, SMIM1, SMIM10, SMIM10L1, SMIM10L2A, SMIM10L2B, SMIM12, SMIM13, SMIM14, SMIM15, SMIM18, SMIM19, SMIM20, SMIM22, SMIM23, SMIM24, SMIM26, SMIM28, SMIM29, SMIM30, SMIM32, SMIM35, SMIM36, SMIM38,
SMIM39, SMIM43, SMIM5, SMIM7, SMIM8, SMIM9, SMKR1, SMLR1, SMNDC1, SMO, SMOC1, SMOC2, SMOX, SMPD1, SMPD2, SMPD3, SMPD4, SMPDL3A, SMPDL3B, SMS, SMTN, SMTNL2, SMU1, SMUG1, SMURF1,
SMURF2, SMYD2, SMYD3, SMYD4, SMYD5, SNAI1, SNAI2, SNAI3, SNAP23, SNAP25, SNAP29, SNAP47, SNAP91, SNAPC1, SNAPC2, SNAPC3, SNAPC4, SNAPC5, SNAPIN, SNCA, SNCAIP, SNCB, SNCG, SND1, SNED1,
SNF8, SNIP1, SNN, SNORC, SNPH, SNRK, SNRNP200, SNRNP25, SNRNP27, SNRNP35, SNRNP40, SNRNP48, SNRNP70, SNRPA, SNRPA1, SNRPB, SNRPB2, SNRPC, SNRPD1, SNRPD2, SNRPD3, SNRPE, SNRPF, SNRPG, SNRPN,
SNTA1, SNTB1, SNTB2, SNTG1, SNTG2, SNTN, SNU13, SNUPN, SNW1, SNX1, SNX10, SNX11, SNX12, SNX13, SNX14, SNX15, SNX16, SNX17, SNX18, SNX19, SNX2, SNX21, SNX22, SNX24, SNX25,
SNX27, SNX29, SNX3, SNX30, SNX31, SNX32, SNX33, SNX4, SNX5, SNX6, SNX7, SNX8, SNX9, SOAT1, SOAT2, SOBP, SOCS1, SOCS2, SOCS3, SOCS4, SOCS5, SOCS6, SOCS7, SOD1, SOD2,
SOD3, SOFU1, SOHLH2, SON, SORBS1, SORBS2, SORBS3, SORCS1, SORCS2, SORCS3, SORD, SORL1, SORT1, SOS1, SOS2, SOST, SOSTDC1, SOWAHA, SOWAHB, SOWAHC, SOWAHD, SOX1, SOX12, SOX13, SOX14,
SOX15, SOX18, SOX2, SOX21, SOX3, SOX30, SOX5, SOX6, SOX7, SOX8, SOX9, SP1, SP100, SP110, SP140, SP140L, SP2, SP3, SP4, SP5, SP6, SP7, SP8, SP9, SPA17,
SPAAR, SPACA1, SPACA3, SPACA5, SPACA6, SPACA7, SPACA9, SPACDR, SPAG1, SPAG16, SPAG17, SPAG4, SPAG5, SPAG6, SPAG7, SPAG8, SPAG9, SPAM1, SPANXB1, SPANXN2, SPARC, SPARCL1, SPART, SPAST, SPATA1,
SPATA12, SPATA13, SPATA17, SPATA18, SPATA2, SPATA20, SPATA21, SPATA22, SPATA24, SPATA2L, SPATA3, SPATA31D1, SPATA31E1, SPATA31G1, SPATA31J1, SPATA32, SPATA33, SPATA4, SPATA46, SPATA6, SPATA6L, SPATA7, SPATC1, SPATC1L, SPATS1,
SPATS2, SPATS2L, SPC24, SPC25, SPCS1, SPCS2, SPCS3, SPDL1, SPDYA, SPDYC, SPECC1, SPECC1L, SPEF1, SPEF2, SPEG, SPEN, SPESP1, SPG11, SPG21, SPG7, SPHK1, SPHK2, SPHKAP, SPI1, SPIB,
SPICE1, SPIDR, SPIN1, SPIN2B, SPIN3, SPIN4, SPINDOC, SPINK13, SPINK2, SPINK5, SPINK7, SPINK8, SPINT1, SPINT2, SPIRE1, SPIRE2, SPMAP2, SPMAP2L, SPMIP1, SPMIP10, SPMIP3, SPMIP4, SPMIP6, SPMIP8, SPMIP9
